# primary ciliary dyskinesia 43

Organism: Rattus norvegicus
Source: Alliance of Genome Resources disease annotations
Evidence codes: IEA electronic annotation

A primary ciliary dyskinesia characterized by reduced generation of multiple motile cilia, onset of respiratory insufficiency soon after birth, recurrent upper and lower respiratory infections,variable infertility, and laterality defects in about half of patients that has material basis in heterozygous mutation in FOXJ1 on chromosome 17q25.1.

Associated genes (1):
- Foxj1 (forkhead box J1): implicated via orthology, IEA based on FOXJ1 (Hsa), Foxj1 (Mmu)

Identifier: DOID:0111856
Synonyms: CILD43; FOXJ1-RELATED DISORDER; primary ciliary dyskinesia 43 with or without situs inversus
Parent terms: is a autosomal dominant disease; is a primary ciliary dyskinesia
